Disease: myoepithelioma
Species: Homo sapiens
Database: Rat Genome Database disease ontology annotations
Description: A sweat gland benign neoplasm that is composed_of outgrowths of myoepithelial cells from a sweat gland.
Identifier: DOID:2661
Synonyms: benign myoepithelioma; myoepithelial adenoma; myoepithelial neoplasm; Myoepithelial Tumor; Myoepithelial Tumors; Myoepitheliomas
Parent terms: is a sweat gland benign neoplasm; is a Complex and Mixed Neoplasms
Evidence codes: IAGP association of genotype and phenotype

Genes annotated directly (1):
- DCHS1 (dachsous cadherin-related 1): IAGP from ClinVar PMID:28492532

Genes annotated directly: IAGP from ClinVar (81):
- MRRF (mitochondrial ribosome recycling factor)
- PTPN21 (protein tyrosine phosphatase non-receptor type 21)
- SCNN1G (sodium channel epithelial 1 subunit gamma)
- LARP4B (La ribonucleoprotein 4B)
- EPHB6 (EPH receptor B6)
- IGF2R (insulin like growth factor 2 receptor)
- TMCC3 (transmembrane and coiled-coil domain family 3)
- PACSIN2 (protein kinase C and casein kinase substrate in neurons 2)
- AMPD3 (adenosine monophosphate deaminase 3)
- GRIN3A (glutamate ionotropic receptor NMDA type subunit 3A)
- DAPK1 (death associated protein kinase 1)
- FRAS1 (Fraser extracellular matrix complex subunit 1)
- TMEM121 (transmembrane protein 121)
- CDCP1 (CUB domain containing protein 1)
- RBM12B (RNA binding motif protein 12B)
- RABEP2 (rabaptin, RAB GTPase binding effector protein 2)
- CNOT12 (CCR4-NOT transcription complex subunit 12)
- NUMA1 (nuclear mitotic apparatus protein 1)
- ARIH2 (ariadne RBR E3 ubiquitin protein ligase 2)
- CORO2A (coronin 2A)
- OXA1L (OXA1L mitochondrial inner membrane insertase)
- INTS3 (integrator complex subunit 3)
- CLIC6 (CLIC family member 6)
- GABRB3 (gamma-aminobutyric acid type A receptor subunit beta3)
- ARHGEF40 (Rho guanine nucleotide exchange factor 40)
- TSKS (testis specific serine kinase substrate)
- SPEN (spen family transcriptional repressor)
- PARS2 (prolyl-tRNA synthetase 2, mitochondrial)
- MFHAS1 (multifunctional ROCO family signaling regulator 1)
- MAN2B1 (mannosidase alpha class 2B member 1)
- NR3C2 (nuclear receptor subfamily 3 group C member 2)
- VAC14 (VAC14 component of PIKFYVE complex)
- LRRFIP1 (LRR binding FLII interacting protein 1)
- LRP10 (LDL receptor related protein 10)
- TRPM4 (transient receptor potential cation channel subfamily M member 4)
- FAM168B (family with sequence similarity 168 member B)
- SLC7A2 (solute carrier family 7 member 2)
- DYRK1B (dual specificity tyrosine phosphorylation regulated kinase 1B)
- CCDC28A (coiled-coil domain containing 28A)
- SMC1B (structural maintenance of chromosomes 1B)
- IGSF3 (immunoglobulin superfamily member 3)
- VIPR2 (vasoactive intestinal peptide receptor 2)
- HIVEP1 (HIVEP zinc finger 1)
- HAS1 (hyaluronan synthase 1)
- TGFBR1 (transforming growth factor beta receptor 1)
- STIL (STIL centriolar assembly protein)
- PLAGL1 (PLAG1 like zinc finger 1)
- QTMAN (queuosine-tRNA mannosyltransferase)
- POLE (DNA polymerase epsilon, catalytic subunit)
- RECQL5 (RecQ like helicase 5)
- LATS1 (large tumor suppressor kinase 1)
- TENM3 (teneurin transmembrane protein 3)
- CDCA2 (cell division cycle associated 2)
- NAPSA (napsin A aspartic peptidase)
- KCNJ10 (potassium inwardly rectifying channel subfamily J member 10)
- EPPK1 (epiplakin 1)
- LENG9 (leukocyte receptor cluster member 9)
- MMP26 (matrix metallopeptidase 26)
- SYT7 (synaptotagmin 7)
- TANGO6 (transport and golgi organization 6 homolog)
- EHBP1 (EH domain binding protein 1)
- PTGFR (prostaglandin F receptor)
- ZNF668 (zinc finger protein 668)
- ARHGEF2 (Rho/Rac guanine nucleotide exchange factor 2)
- SACS (sacsin molecular chaperone)
- SPECC1 (sperm antigen with calponin homology and coiled-coil domains 1)
- RPL36 (ribosomal protein L36)
- ASMTL (acetylserotonin O-methyltransferase like)
- COL4A2 (collagen type IV alpha 2 chain)
- SLC27A5 (solute carrier family 27 member 5)
- ELOVL5 (ELOVL fatty acid elongase 5)
- YLPM1 (YLP motif containing 1)
- ITGAL (integrin subunit alpha L)
- TEX15 (testis expressed 15, meiosis and synapsis associated)
- TDP1 (tyrosyl-DNA phosphodiesterase 1)
- HRH2 (histamine receptor H2)
- TLN2 (talin 2)
- TRPV4 (transient receptor potential cation channel subfamily V member 4)
- CLSPN (claspin)
- LINGO3 (leucine rich repeat and Ig domain containing 3)
- MLXIPL (MLX interacting protein like)
